# LINC00466

Organism: Homo sapiens
Source: Enrichr library lncHUB lncRNA Co-Expression
Set type: genes whose expression correlates most with the named gene across public RNA-seq samples
Resource: https://amp.pharm.mssm.edu/lnchub/

Genes (100):
ALG6 AMZ2 ANGEL2 ARHGEF11 ARSG ARV1 ASF1B BARD1 BRME1 C10orf90 C1orf21 C1orf216 CCSAP CDC7 CDK2 CDKN2C CENPF CENPL CENPU CEP97 CHAF1B CHCHD6 COG2 DAXX DDX59
DSN1 DTL E2F1 EFCAB7 ESR1 FAAP24 FANCL FOXD3 FOXRED2 FSIP1 GATA3 GGPS1 GNB4 H2AZ1 IGSF11 INTS7 IPO9 IRX5 KCTD3 LDLRAD3 LIN9 LMX1B LTAP1 LYSMD1 MLPH
MREG NBPF4 NBPF6 NSL1 NT5M NUP133 NVL OTUD7B PAQR4 PARP1 PKMYT1 PMEL PMP22 POMGNT1 PRC1 PRCC PRIMPOL PSEN2 RABIF RAD51C RBBP4 RFC2 RHEBL1 ROPN1 RPL39L
SCAMP3 SLC35D4 SNAP47 SNAPIN SOX10 SRGAP2 ST6GALNAC2 STARD6 TBC1D9 TCF19 TDRD5 TFAP2A TIPRL TRIM45 TRPS1 TSNAX UBE2T USP1 VPS45 WDR76 YY1AP1 ZBTB9 ZCCHC17 ZNF311 ZNF552
